Organism: Homo sapiens
Source: Harmonizome dataset GO Biological Process Annotations 2015
Set type: biological process

Genes (90):
NUP54, NUP43, HK2, PRKCZ, RPS6KB1, NUP98, PIK3R1, NUP210, GIP, NUP62, IGF1, C2CD5, APPL1, MET, RARRES2, INPP5K, SEH1L, RHOQ, MZB1, C3, GCKR, ARPP19, OSTN, IRS1, LMBRD1,
NUP85, GCK, PRKCA, PRKCI, GRB10, ENPP1, GSK3A, AAAS, FFAR3, C1QTNF12, PTPN11, NUP37, NUP133, GPC3, IRS2, SELENOS, NUP205, SLC1A2, INSR, ASPSCR1, TNF, RAE1, NUP93, NUP153, NUP214,
AKT1, NUP188, NUP35, IL1B, CAPN10, PID1, ADIPOQ, ITLN1, INS, CREBL2, OGA, SORBS1, RTN2, TRIB3, FFAR4, FGF21, PRKCB, FGF19, NUP42, PEA15, REPIN1, TPR, ADIPOR2, CLTCL1, NUP155,
NUP50, PRKAA1, NGFR, NUP58, PTH, PRKAG2, AKT2, C1QTNF2, SLC25A27, RANBP2, NUP107, CLIP3, NUP160, NUP88, POM121

Set: regulation of glucose transport
Any process that modulates the frequency, rate or extent of glucose transport. Glucose transport is the directed movement of the hexose monosaccharide glucose into, out of or within a cell, or between cells, by means of some agent such as a transporter or pore. (Gene Ontology, GO_0010827)
Link: http://amigo.geneontology.org/amigo/term/GO:0010827
